Organism: Homo sapiens
Source: Human Phenotype Ontology gene annotations

Genes with this phenotype in their diseases (1):
- TRPV4 (transient receptor potential cation channel subfamily V member 4): metatropic dysplasia (OMIM:156530)

Phenotype: Relatively short spine
Identifier: HP:0002766
Parent terms: is a Aplasia/Hypoplasia involving the vertebral column
